# endoplasmic reticulum quality control compartment

Organism: Dictyostelium discoideum
Source: Gene Ontology annotations
Aspect: cellular component
Evidence codes: IEA electronic annotation

A subcompartment of the endoplasmic reticulum in which proteins with improper or incorrect folding accumulate. Enzymes in this compartment direct proteins with major folding problems to translocation to the cytosol and degradation, and proteins with minor folding problems to the ER, to interact with chaperon proteins.

Genes annotated directly (1):
- DDB_G0277051 (glycoside hydrolase family 47 protein): located in, IEA

Identifier: GO:0044322
Synonyms: ER quality control compartment; ERQC
Parent terms: is a cellular anatomical structure; part of endoplasmic reticulum
